Saccharolobus solfataricus rod-shaped virus 1: curated Gene Ontology annotations
Source: UniProt-GOA
Evidence codes: IDA direct assay

helical viral capsid (cellular component, GO:0019029)
- SSRV1_gp11 (Major capsid protein): located in, IDA PMID:32759221

DNA binding (molecular function, GO:0003677)
- SSRV1_gp11: enables, IDA PMID:32759221
